Organism: Canis lupus familiaris
Source: Gene Ontology annotations
Aspect: molecular function
Evidence codes: IBA biological aspect of ancestor; IEA electronic annotation

Genes annotated directly (1):
- AGK: enables, IEA; IBA

GO term: acylglycerol kinase activity
Catalysis of the reaction: ATP + acylglycerol = ADP + acyl-sn-glycerol 3-phosphate.
Identifier: GO:0047620
Parent terms: is a kinase activity; is a phosphotransferase activity, alcohol group as acceptor
